# Neonatal intrahepatic cholestasis caused by citrin deficiency

Organism: Homo sapiens
Source: Harmonizome dataset ClinVar Gene-Phenotype Associations
Set type: phenotype
Association: gene-phenotype associations by crowd-sourced curation
Measurement: genetic association by literature curation

Neonatal intrahepatic cholestasis due to citrin deficiency is a mild subtype of citrin deficiency (see this term) characterized clinically by low birth weight, failure to thrive, growth retardation, transient intrahepatic cholestasis, multiple aminoacidemia, galactosemia, hypoproteinemia, hepatomegaly, decreased coagulation factors, hemolytic anemia, variable but mostly mild liver dysfunction, and hypoglycemia. (Orphanet Rare Disease Ontology, Orphanet_247598)

Genes (1):
SLC25A13

Link: http://www.omim.org/entry/605814
